# Optic Neuritis

Organism: Homo sapiens
Source: Harmonizome dataset DisGeNET Gene-Disease Associations
Set type: disease
Association: gene-disease associations curated from genetic association studies
Measurement: genetic association by data aggregation from genome-wide association and other genetic association studies

An optic nerve disease that results_in inflammation located_in optic nerve which may cause a complete or partial loss of vision. (Human Disease Ontology, DOID_1210)

Genes (77):
- APOE (apolipoprotein E)
- AQP4 (aquaporin 4)
- ASCC2 (activating signal cointegrator 1 complex subunit 2)
- AVPR2 (arginine vasopressin receptor 2)
- BDNF (brain derived neurotrophic factor)
- CAPN1 (calpain 1)
- CAT (catalase)
- CCR5 (C-C motif chemokine receptor 5)
- CD14 (CD14 molecule)
- CD19 (CD19 molecule)
- CD27 (CD27 molecule)
- CISH (cytokine inducible SH2 containing protein)
- CLDN11 (claudin 11)
- CNR1 (cannabinoid receptor 1)
- CSF2 (colony stimulating factor 2)
- CUX1 (cut like homeobox 1)
- CXCL13 (C-X-C motif chemokine ligand 13)
- DPYSL5 (dihydropyrimidinase like 5)
- EDN1 (endothelin 1)
- FAS (Fas cell surface death receptor)
- GABPA (GA binding protein transcription factor subunit alpha)
- GFAP (glial fibrillary acidic protein)
- GSTM1 (glutathione S-transferase mu 1)
- GSTT1 (glutathione S-transferase theta 1)
- HCRT (hypocretin neuropeptide precursor)
- HLA-A (major histocompatibility complex, class I, A)
- HLA-DQA1 (major histocompatibility complex, class II, DQ alpha 1)
- HLA-DQB1 (major histocompatibility complex, class II, DQ beta 1)
- HLA-DRB1 (major histocompatibility complex, class II, DR beta 1)
- HLA-DRB5 (major histocompatibility complex, class II, DR beta 5)
- IFNG (interferon gamma)
- IL10 (interleukin 10)
- IL17A (interleukin 17A)
- IL17D (interleukin 17D)
- IL27 (interleukin 27)
- IL4 (interleukin 4)
- ITGB3 (integrin subunit beta 3)
- LAMC2 (laminin subunit gamma 2)
- LINGO1 (leucine rich repeat and Ig domain containing 1)
- MAG (myelin associated glycoprotein)
- MAP3K5 (mitogen-activated protein kinase kinase kinase 5)
- MARCHF11 (membrane associated ring-CH-type finger 11)
- MBP (myelin basic protein)
- MIF (macrophage migration inhibitory factor)
- MLC1 (modulator of VRAC current 1)
- MMP2 (matrix metallopeptidase 2)
- MMP9 (matrix metallopeptidase 9)
- MOG (myelin oligodendrocyte glycoprotein)
- NEFH (neurofilament heavy chain)
- NEFL (neurofilament light chain)
- NFE2L2 (NFE2 like bZIP transcription factor 2)
- NFKB2 (nuclear factor kappa B subunit 2)
- OAS3 (2'-5'-oligoadenylate synthetase 3)
- OPN1LW (opsin 1, long wave sensitive)
- PHLDA2 (pleckstrin homology like domain family A member 2)
- PLA2G1B (phospholipase A2 group IB)
- PLA2G2A (phospholipase A2 group IIA)
- PLA2G6 (phospholipase A2 group VI)
- PLXNA2 (plexin A2)
- PMEL (premelanosome protein)
- POLG (DNA polymerase gamma, catalytic subunit)
- POU2F3 (POU class 2 homeobox 3)
- PRKCD (protein kinase C delta)
- RASD1 (ras related dexamethasone induced 1)
- RASL12 (RAS like family 12)
- RBM45 (RNA binding motif protein 45)
- REN (renin)
- RTN4R (reticulon 4 receptor)
- SART3 (spliceosome associated factor 3, U4/U6 recycling protein)
- SDC1 (syndecan 1)
- SND1 (staphylococcal nuclease and tudor domain containing 1)
- STAT1 (signal transducer and activator of transcription 1)
- TG (thyroglobulin)
- TK2 (thymidine kinase 2)
- TNF (tumor necrosis factor)
- TPO (thyroid peroxidase)
- TPX2 (TPX2 microtubule nucleation factor)

Link: https://www.disgenet.org/browser/0/1/0/C0029134
